Organism: Homo sapiens
Source: Alliance of Genome Resources disease annotations
Evidence codes: IAGP association of genotype and phenotype; IEA electronic annotation

Associated genes (1):
- PNKP (polynucleotide kinase 3'-phosphatase): implicated via orthology, IEA based on PNKP (Dme) | implicated, IAGP

Disease: ataxia-oculomotor apraxia 4
An autosomal recessive cerebellar ataxia that is characterized by onset of dystonia and ataxia in the first decade and that has material basis in homozygous or compound heterozygous mutation in the PNKP gene on chromosome 19q13.
Identifier: DOID:0081383
Synonyms: AOA4; ataxia-oculomotor apraxia type 4; ataxia with oculomotor apraxia type 4
Parent terms: is a autosomal recessive cerebellar ataxia; is a apraxia; is a ataxia telangiectasia; is a Hereditary Eye Diseases
